# abnormal ribosome morphology

Organism: Mus musculus
Source: Mouse Genome Informatics, Mammalian Phenotype annotations of single-gene genotypes

any anomaly in the structure of the intracellular organelle consisting of RNA and protein that is the site of protein biosynthesis resulting from translation of messenger RNA

Genes whose perturbation gives this phenotype (2):
- Mrps34 (mitochondrial ribosomal protein S34): Mrps34<m1Anu>/Mrps34<m1Anu> PMID:25816300
- Aatf (apoptosis antagonizing transcription factor): Aatf<Gt(pGT1.8geo)3Pgr>/Aatf<Gt(pGT1.8geo)3Pgr> PMID:11071758

Identifier: MP:0014238
Parent terms: is a abnormal intracellular organelle morphology
